Tfdp1 (transcription factor Dp 1)
Mus musculus, TFLink, small-scale evidence

Targets (6):
- Ccnd1 (cyclin D1): inferred by curator [TRRUST]; PMID 29087512, 10611246
- Cdkn1a (cyclin dependent kinase inhibitor 1A): inferred by curator [TRRUST]; PMID 9191053, 29087512
- Mybl2 (Myb proto-oncogene like 2): inferred by curator [TRRUST]; PMID 8806697, 29087512
- Tcf3 (transcription factor 3): inferred by curator [TRRUST]; PMID 29087512, 1833634
- Tcf7l1 (transcription factor 7 like 1 (T cell specific, HMG box)): inferred by curator [TRRUST]; PMID 29087512, 1833634
- Trp53 (transformation related protein 53): inferred by curator [TRRUST]; PMID 8557038, 29087512
